Set: MP_ABNORMAL_BROWN_FAT_CELL_LIPID_DROPLET_SIZE
Species: Mus musculus
Database: MSigDB 2026.2.Mm, Mammalian Phenotype Ontology
Description: anomaly in the size of the multiple small droplets of triglycerides found in brown adipocytes
Exact source: MP:0009123

Members (28):
Kl Ncoa3 Lep Sln Acad8 Adgra1 Npr3 Lipa Ehd2 Esrra Pparg Acer1 Gpd2 Cav1 Plin3 Lclat1 Gnas Prkg1 Crtc3 Plin1 Acot11 Cers6 Acot13 Plac8 C2cd5
Mark4 Lpin1 Fgl1
